GO term: excitatory chemical synaptic transmission
Species: Gallus gallus
Database: Gene Ontology annotations
Description: Synaptic transmission that results in an excitatory postsynaptic potential.
Identifier: GO:0098976
Parent terms: is a chemical synaptic transmission
Aspect: biological process
Evidence codes: IEA electronic annotation; ISS sequence or structural similarity

Genes annotated directly (2):
- PDLIM4 (PDZ and LIM domain 4): involved in, ISS
- PVALB (parvalbumin): involved in, IEA
